Organism: Mus musculus
Source: miEAA, GO Annotations indirect mature

microRNAs (7):
mmu-miR-148a-3p mmu-miR-149-5p mmu-miR-3110-5p mmu-miR-324-3p mmu-miR-487b-3p mmu-miR-5108 mmu-miR-5125

microRNA set: negative regulation of immunoglobulin production (GO:0002638)
